GO term: interleukin-6-mediated signaling pathway
Species: Sus scrofa
Database: Gene Ontology annotations
Description: The series of molecular signals initiated by interleukin-6 binding to a receptor on the surface of a target cell, and ending with the regulation of a downstream cellular process, e.g. transcription.
Identifier: GO:0070102
Synonyms: interleukin-6-mediated signalling pathway
Parent terms: is a cytokine-mediated signaling pathway; part of cellular response to interleukin-6
Aspect: biological process
Evidence codes: IBA biological aspect of ancestor; IEA electronic annotation; ISS sequence or structural similarity

Genes annotated directly (3):
- IL6R (interleukin 6 receptor): involved in, ISS; IBA
- IL6 (interleukin 6): involved in, IBA; IEA; ISS
- STAT3 (signal transducer and activator of transcription 3): involved in, ISS

Genes annotated directly: involved in, IEA (9):
- CEBPA (CCAAT enhancer binding protein alpha)
- CTR9 (CTR9 homolog, Paf1/RNA polymerase II complex component)
- FER (FER tyrosine kinase)
- IL6ST (interleukin 6 cytokine family signal transducer)
- JAK1 (Janus kinase 1)
- SMAD4 (SMAD family member 4)
- SRC (SRC proto-oncogene, non-receptor tyrosine kinase)
- ST18 (ST18 C2H2C-type zinc finger transcription factor)
- YAP1 (Yes1 associated transcriptional regulator)
